violent
Homo sapiens, Harmonizome dataset GeneRIF Biological Term Annotations

Set type: biological term
Association: gene-biological term associations from literature-supported statements describing functions of genes
Measurement: association by literature curation

Genes (14):
- ADRA2A (adrenoceptor alpha 2A)
- APOB (apolipoprotein B)
- AR (androgen receptor)
- BDNF (brain derived neurotrophic factor)
- COMT (catechol-O-methyltransferase)
- DDC (dopa decarboxylase)
- DRD2 (dopamine receptor D2)
- DRD3 (dopamine receptor D3)
- HTR2A (5-hydroxytryptamine receptor 2A)
- LIPA (lipase A, lysosomal acid type)
- MAOA (monoamine oxidase A)
- SLC6A4 (solute carrier family 6 member 4)
- TH (tyrosine hydroxylase)
- TPH1 (tryptophan hydroxylase 1)
